response to cytokine (GO:0034097)
Rattus norvegicus, miEAA, GO Annotations indirect mature

microRNAs (23):
- rno-miR-34a-3p
- rno-miR-30c-1-3p
- rno-miR-29a-3p
- rno-miR-499-5p
- rno-miR-17-5p
- rno-miR-29c-3p
- rno-miR-16-5p
- rno-miR-1-3p
- rno-miR-181a-5p
- rno-miR-290
- rno-miR-21-5p
- rno-miR-222-3p
- rno-miR-29b-3p
- rno-miR-200a-3p
- rno-miR-30a-5p
- rno-miR-124-3p
- rno-miR-133a-5p
- rno-miR-106b-5p
- rno-miR-98-5p
- rno-miR-34a-5p
- rno-miR-15b-5p
- rno-miR-30c-5p
- rno-miR-30b-5p
